Organism: Homo sapiens
Source: Probes & Drugs

Targets (4):
- ADRA2C (adrenoceptor alpha 2C): biochemical pActivity 7.96
- DRD2 (dopamine receptor D2): biochemical pActivity 8.77
- DRD4 (dopamine receptor D4): biochemical pActivity 9.52
- HTR2A (5-hydroxytryptamine receptor 2A): biochemical pActivity 8.7

Compound: lurasidone
